# Megacystis

Organism: Homo sapiens
Source: DisGeNET, all sources
Class: Finding

Score 0.1 to 0.3 (8):
ACTG2, AQP2, AVPR2, MYH11, MYLK, NKX2-1, TP63, LMOD1

UMLS: C1855311
